autosomal recessive nonsyndromic hearing loss 3
Homo sapiens, GenCC gene-disease validity submissions

Identifier: MONDO:0010860

Genes (1):
- MYO15A (myosin XVA): strong (autosomal recessive, Labcorp Genetics (formerly Invitae)) PMID:9603736 PMID:10552926; definitive (autosomal recessive, G2P) PMID:9603736 PMID:11735029; strong (autosomal recessive, PanelApp Australia) PMID:9603735 PMID:10915760
